sensitive to amitrole (part 1 of 2)
Schizosaccharomyces pombe, PomBase single-locus phenotype annotations

A phenotype observed in the vegetative growth phase of the life cycle in which cells show increased sensitivity to amitrole. Cells stop growing (and may die) at a concentration of amitrole that allows wild type cells to grow.

Identifier: FYPO:0001097
Synonyms: hypersensitive to amitrole; sensitive to 3-amino-1,2,4-triazole; sensitive to 3-aminotriazole; sensitive to 3-AT; sensitive to amitrole during vegetative growth
Parent terms: is a increased sensitivity to chemical during vegetative growth

Genes whose perturbation gives this phenotype (672):
- chz1: chz1delta (deletion, cell growth assay) PMID:37787768
- dph3 (diphthamide biosynthesis protein Dph3): dph3delta (deletion, cell growth assay) PMID:37787768
- eca39 (branched chain amino acid aminotransferase Eca39): eca39delta (deletion, cell growth assay) PMID:37787768
- rlc1: rlc1delta (deletion, cell growth assay) PMID:37787768
- erp2: erp2delta (deletion, cell growth assay) PMID:37787768
- hus5: hus5delta (deletion, cell growth assay) PMID:37787768
- cox4: cox4delta (deletion, cell growth assay) PMID:37787768
- SPOM_SPAC13G7.09C: SPAC13G7.09cdelta (deletion, cell growth assay) PMID:37787768
- atp10: atp10delta (deletion, cell growth assay) PMID:37787768
- sip1: sip1delta (deletion, cell growth assay) PMID:37787768
- sec65: sec65delta (deletion, cell growth assay) PMID:37787768
- pgm2: pgm2delta (deletion, cell growth assay) PMID:37787768
- pyp1: pyp1delta (deletion, cell growth assay) PMID:34984977
- mss1: mss1delta (deletion, cell growth assay) PMID:37787768
- mrpl50: mrpl50delta (deletion, cell growth assay) PMID:37787768
- SPOM_SPAPJ691.02: moh1delta (deletion, cell growth assay) PMID:37787768
- psd1: psd1delta (deletion, cell growth assay) PMID:37787768
- mug150: mug150delta (deletion, cell growth assay) PMID:37787768
- duc2: duc2delta (deletion, cell growth assay) PMID:37787768
- cdb4: cdb4delta (deletion, cell growth assay) PMID:37787768
- coa5: coa5delta (deletion, cell growth assay) PMID:37787768
- sus1: sus1delta (deletion, cell growth assay) PMID:37787768
- SPOM_SPAC32A11.02C: SPAC32A11.02cdelta (deletion, cell growth assay) PMID:37787768
- cap1: cap1delta (deletion, cell growth assay) PMID:37787768
- ipk1: ipk1delta (deletion, cell growth assay) PMID:37787768
- slr1: slr1delta (deletion, cell growth assay) PMID:37787768
- gpd2: gpd2delta (deletion, cell growth assay) PMID:37787768
- met3: met3delta (deletion, cell growth assay) PMID:37787768
- snf30: snf30delta (deletion, cell growth assay) PMID:37787768
- pas1: pas1delta (deletion, cell growth assay) PMID:37787768
- sei1 (seipin): sei1delta (deletion, cell growth assay) PMID:37787768
- SPOM_SPCC1020.13C: SPCC1020.13cdelta (deletion, cell growth assay) PMID:37787768
- dip5: dip5delta (deletion, cell growth assay) PMID:37787768
- nat2: nat2delta (deletion, cell growth assay) PMID:37787768
- tvp15: tvp15delta (deletion, cell growth assay) PMID:37787768
- ifh1: crf1delta (deletion, cell growth assay) PMID:37787768
- ypa1: ypa1delta (deletion, cell growth assay) PMID:37787768
- hob3: hob3delta (deletion, cell growth assay) PMID:37787768
- SPOM_SPBPB7E8.01: SPBPB7E8.01delta (deletion, cell growth assay) PMID:37787768
- ilv3: ilv3delta (deletion, cell growth assay) PMID:37787768
- sap14: sap14delta (deletion, cell growth assay) PMID:37787768
- rpl901: rpl901delta (deletion, cell growth assay) PMID:37787768
- SPOM_SPCC825.01: SPCC825.01delta (deletion, cell growth assay) PMID:37787768
- nab2 (poly(A)-binding protein Nab2): nab2delta (deletion, cell growth assay) PMID:37787768
- cox16: cox16delta (deletion, cell growth assay) PMID:37787768
- pus2: pus2delta (deletion, cell growth assay) PMID:37787768
- mcp7: mcp7delta (deletion, cell growth assay) PMID:37787768
- cwf29: cwf29delta (deletion, cell growth assay) PMID:37787768
- mtg1: mtg1delta (deletion, cell growth assay) PMID:34984977
- aal1: aal1+ (wild_type, Overexpression, cell growth assay) PMID:34984977
- vps26: vps26delta (deletion, cell growth assay) PMID:37787768
- cgi121: cgi121delta (deletion, cell growth assay) PMID:37787768
- exg1: exg1delta (deletion, cell growth assay) PMID:37787768
- gyp1: gyp1delta (deletion, cell growth assay) PMID:37787768
- nap1 (histone H2A-H2B chaperone Nap1): nap1delta (deletion, cell growth assay) PMID:37787768
- atg1 (autophagy serine/threonine protein kinase Atg1): atg1delta (deletion, cell growth assay) PMID:37787768
- mtx1: mtx1delta (deletion, cell growth assay) PMID:37787768
- SPOM_SPBP23A10.11C: SPBP23A10.11cdelta (deletion, cell growth assay) PMID:37787768
- atg4: atg4delta (deletion, cell growth assay) PMID:37787768
- SPOM_SPAC824.09C: age1delta (deletion, cell growth assay) PMID:37787768
- emc6: emc6delta (deletion, cell growth assay) PMID:37787768
- elp6: elp6delta (deletion, cell growth assay) PMID:34984977
- his6: his6delta (deletion, cell growth assay) PMID:37787768
- rod1: rod1delta (deletion, cell growth assay) PMID:37787768
- arb2: arb2delta (deletion, cell growth assay) PMID:37787768
- trm140: trm140delta (deletion, cell growth assay) PMID:37787768
- swd1: swd1delta (deletion, cell growth assay) PMID:37787768
- erg4: erg4delta (deletion, cell growth assay) PMID:37787768
- rpl3602: rpl3602delta (deletion, cell growth assay) PMID:37787768
- sib1: sib1delta (deletion, cell growth assay) PMID:37787768
- exo1: exo1delta (deletion, cell growth assay) PMID:37787768
- SPOM_SPCC1739.08C: SPCC1739.08cdelta (deletion, cell growth assay) PMID:37787768
- pdc2: pdc2delta (deletion, cell growth assay) PMID:37787768
- gpl1: gpl1delta (deletion, cell growth assay) PMID:37787768
- tht1: tht1delta (deletion, cell growth assay) PMID:37787768
- elp3: elp3delta (deletion, cell growth assay) PMID:37787768
- uro1: uro1delta (deletion, cell growth assay) PMID:37787768
- pmp3: pmp3delta (deletion, cell growth assay) PMID:37787768
- cyk3: cyk3delta (deletion, cell growth assay) PMID:37787768
- otg1: otg1delta (deletion, cell growth assay) PMID:37787768
- idn1: idn1delta (deletion, cell growth assay) PMID:37787768
- yox1: yox1delta (deletion, cell growth assay) PMID:37787768
- pmt3: pmt3delta (deletion, cell growth assay) PMID:37787768
- sls1: sls1delta (deletion, cell growth assay) PMID:37787768
- tah18: tah18delta (deletion, cell growth assay) PMID:37787768
- mss116: mss116delta (deletion, cell growth assay) PMID:37787768
- gcn5: gcn5delta (deletion, cell growth assay) PMID:37787768
- alg3: alg3delta (deletion, cell growth assay) PMID:37787768
- SPOM_SPAC926.02 (uncharacterized protein): SPAC926.02delta (deletion, cell growth assay) PMID:37787768
- ogm4: ogm4delta (deletion, cell growth assay) PMID:37787768
- SPOM_SPCC1672.11C: SPCC1672.11cdelta (deletion, cell growth assay) PMID:37787768
- coa2: coa2delta (deletion, cell growth assay) PMID:37787768
- rsc1: rsc1delta (deletion, cell growth assay) PMID:37787768
- dlc2: dlc2delta (deletion, cell growth assay) PMID:37787768
- imt1: imt1delta (deletion, cell growth assay) PMID:37787768
- rga7: rga7delta (deletion, cell growth assay) PMID:37787768
- dmc1: dmc1delta (deletion, cell growth assay) PMID:37787768
- iec1: iec1delta (deletion, cell growth assay) PMID:37787768
- SPOM_SPAC23C4.09C: SPAC23C4.09cdelta (deletion, cell growth assay) PMID:37787768
- mug123: mug123delta (deletion, cell growth assay) PMID:37787768
- ugp1: ugp1delta (deletion, cell growth assay) PMID:37787768
- deg1: deg1delta (deletion, cell growth assay) PMID:37787768
- git5 (G protein beta subunit Git5): git5delta (deletion, cell growth assay) PMID:37787768
- pabp: pabpdelta (deletion, cell growth assay) PMID:37787768
- SPOM_SPAC14C4.04 (uncharacterized protein): SPAC14C4.04delta (deletion, cell growth assay) PMID:37787768
- rps1001 (40S ribosomal protein eS10): rps1001delta (deletion, cell growth assay) PMID:37787768
- dss1: dss1delta (deletion, cell growth assay) PMID:37787768
- meu23: meu23delta (deletion, cell growth assay) PMID:37787768
- brl1: brl1delta (deletion, cell growth assay) PMID:37787768
- pef1: pef1delta (deletion, cell growth assay) PMID:34984977; pef1delta (deletion, cell growth assay) PMID:37787768
- SPOM_SPAC2H10.01: SPAC2H10.01delta (deletion, cell growth assay) PMID:37787768
- pik3: pik3delta (deletion, cell growth assay) PMID:37787768
- smd3: smd3delta (deletion, cell growth assay) PMID:37787768
- SPOM_SPCC622.01C: SPCC622.01cdelta (deletion, cell growth assay) PMID:37787768
- arg1: arg1delta (deletion, cell growth assay) PMID:37787768
- sif2: sif2delta (deletion, cell growth assay) PMID:37787768
- SPOM_SPBC30D10.05C: nre1delta (deletion, cell growth assay) PMID:37787768
- cgs2: cgs2delta (deletion, cell growth assay) PMID:37787768
- ecm33: ecm33delta (deletion, cell growth assay) PMID:37787768
- ppk18: ppk18delta (deletion, cell growth assay) PMID:37787768
- SPOM_SPBC1861.05: SPBC1861.05delta (deletion, cell growth assay) PMID:37787768
- med20: med20delta (deletion, cell growth assay) PMID:37787768
- rgp1: rgp1delta (deletion, cell growth assay) PMID:37787768
- SPOM_SPAC23H3.04: SPAC23H3.04delta (deletion, cell growth assay) PMID:37787768
- med6: med6delta (deletion, cell growth assay) PMID:37787768
- pxp2: pxp2delta (deletion, cell growth assay) PMID:37787768
- svf1: svf1delta (deletion, cell growth assay) PMID:37787768
- SPOM_SPBC56F2.05C: SPBC56F2.05cdelta (deletion, cell growth assay) PMID:37787768
- SPOM_SPAC11D3.03C: SPAC11D3.03cdelta (deletion, cell growth assay) PMID:37787768
- mrpl1: mrpl1delta (deletion, cell growth assay) PMID:37787768
- pac4: pac4delta (deletion, cell growth assay) PMID:37787768
- rnf10: rnf10delta (deletion, cell growth assay) PMID:37787768
- rsn1: rsn1delta (deletion, cell growth assay) PMID:37787768
- hsp3101: hsp3101delta (deletion, cell growth assay) PMID:37787768
- cor1 (cornichon family protein): cor1delta (deletion, cell growth assay) PMID:37787768
- rad57: rad57delta (deletion, cell growth assay) PMID:37787768
- rbm8: rbm8delta (deletion, cell growth assay) PMID:37787768
- mrs3: mrs3delta (deletion, cell growth assay) PMID:37787768
- ctr6: ctr6delta (deletion, cell growth assay) PMID:37787768
- SPOM_SPAC922.03: SPAC922.03delta (deletion, cell growth assay) PMID:37787768
- ucp8: ucp8delta (deletion, cell growth assay) PMID:37787768
- fsh2: fsh2delta (deletion, cell growth assay) PMID:37787768
- SPOM_SPCC1672.09: SPCC1672.09delta (deletion, cell growth assay) PMID:37787768
- tea2: tea2delta (deletion, cell growth assay) PMID:37787768
- mak2: mak2delta (deletion, cell growth assay) PMID:37787768
- SPOM_SPAC4G8.04: SPAC4G8.04delta (deletion, cell growth assay) PMID:37787768
- usp102 (U1 snRNP-associated protein Usp102): usp102delta (deletion, cell growth assay) PMID:37787768
- coq4: coq4delta (deletion, cell growth assay) PMID:37787768
- imp1: imp1delta (deletion, cell growth assay) PMID:37787768
- fim1: fim1delta (deletion, cell growth assay) PMID:37787768
- ade5: ade5delta (deletion, cell growth assay) PMID:37787768
- pqr1: pqr1delta (deletion, cell growth assay) PMID:37787768
- ght8: ght8delta (deletion, cell growth assay) PMID:37787768
- SPOM_SPAC3H1.06C: SPAC3H1.06cdelta (deletion, cell growth assay) PMID:37787768
- erg32: erg32delta (deletion, cell growth assay) PMID:37787768
- mde4: mde4delta (deletion, cell growth assay) PMID:37787768
- trm8: trm8delta (deletion, cell growth assay) PMID:38295128
- paf1: paf1delta (deletion, cell growth assay) PMID:37787768
- ngg1: ngg1delta (deletion, cell growth assay) PMID:37787768
- tps1: tps1delta (deletion, cell growth assay) PMID:37787768
- tma23: tma23delta (deletion, cell growth assay) PMID:37787768
- uri1: uri1delta (deletion, cell growth assay) PMID:37787768
- ilv1: ilv1delta (deletion, cell growth assay) PMID:37787768
- puf5 (pumilio family RNA-binding protein Puf5): puf5delta (deletion, cell growth assay) PMID:37787768
- rpl3202: rpl3202delta (deletion, cell growth assay) PMID:37787768
- syt22: syt22delta (deletion, cell growth assay) PMID:37787768
- SPOM_SPCC1259.16 (uncharacterized protein): SPCC1259.16delta (deletion, cell growth assay) PMID:37787768
- din1: din1delta (deletion, cell growth assay) PMID:37787768
- fis1: fis1delta (deletion, cell growth assay) PMID:37787768
- dia4: dia4delta (deletion, cell growth assay) PMID:37787768
- git3: git3delta (deletion, cell growth assay) PMID:37787768
- hhf2: hhf2delta (deletion, cell growth assay) PMID:37787768
- pdb1: pdb1delta (deletion, cell growth assay) PMID:34984977
- png2: png2delta (deletion, cell growth assay) PMID:37787768
- rex3: rex3delta (deletion, cell growth assay) PMID:37787768
- pfa5: pfa5delta (deletion, cell growth assay) PMID:37787768
- sro7: sro7delta (deletion, cell growth assay) PMID:37787768
- ies6: ies6delta (deletion, cell growth assay) PMID:37787768
- SPOM_SPAC9.02C: SPAC9.02cdelta (deletion, cell growth assay) PMID:37787768
- ago1: ago1delta (deletion, cell growth assay) PMID:37787768
- mid2: mid2delta (deletion, cell growth assay) PMID:37787768
- nrm1: nrm1delta (deletion, cell growth assay) PMID:37787768
- oca8: oca8delta (deletion, cell growth assay) PMID:37787768
- SPOM_SPBC651.07: SPBC651.07delta (deletion, cell growth assay) PMID:37787768
- dph6: dph6delta (deletion, cell growth assay) PMID:37787768
- rmn1: rmn1delta (deletion, cell growth assay) PMID:37787768
- arp8: arp8delta (deletion, cell growth assay) PMID:37787768
- pus7: pus7delta (deletion, cell growth assay) PMID:37787768
- etr1: etr1delta (deletion, cell growth assay) PMID:37787768
- vps20: vps20delta (deletion, cell growth assay) PMID:37787768
- nur1: nur1delta (deletion, cell growth assay) PMID:37787768
- gpp74: gpp74delta (deletion, cell growth assay) PMID:37787768
- nnt1: efm7delta (deletion, cell growth assay) PMID:37787768
- gid2: gid2delta (deletion, cell growth assay) PMID:37787768
- spn6: spn6delta (deletion, cell growth assay) PMID:37787768
- ell1: ell1delta (deletion, cell growth assay) PMID:37787768
- pet117: pet117delta (deletion, cell growth assay) PMID:37787768
- ada2: ada2delta (deletion, cell growth assay) PMID:37787768
- arp6 (Swr1 actin-like protein Arp6): arp6delta (deletion, cell growth assay) PMID:37787768
- rrp16: rrp16delta (deletion, cell growth assay) PMID:37787768
- flx1 (FAD transporter): flx1delta (deletion, cell growth assay) PMID:37787768
- leu5 (coenzyme A transporter): leu5delta (deletion, cell growth assay) PMID:37787768
- new20: new20delta (deletion, cell growth assay) PMID:37787768
- rex1: rex1delta (deletion, cell growth assay) PMID:37787768
- spc1: spc1delta (deletion, cell growth assay) PMID:37787768
- SPOM_SPCC126.12: SPCC126.12delta (deletion, cell growth assay) PMID:37787768
- upf3: upf3delta (deletion, cell growth assay) PMID:37787768
- nup132: nup132delta (deletion, cell growth assay) PMID:37787768
- coq7: coq7delta (deletion, cell growth assay) PMID:37787768
- egd2: egd2delta (deletion, cell growth assay) PMID:37787768
- ubp4: ubp4delta (deletion, cell growth assay) PMID:37787768
- dnt1: dnt1delta (deletion, cell growth assay) PMID:37787768
- bit61: bit61delta (deletion, cell growth assay) PMID:37787768
- SPOM_SPAC22F8.03C: SPAC22F8.03cdelta (deletion, cell growth assay) PMID:37787768
- rxt2: rxt2delta (deletion, cell growth assay) PMID:37787768
- itr1: itr1delta (deletion, cell growth assay) PMID:37787768
- SPOM_SPAC4G9.19: SPAC4G9.19delta (deletion, cell growth assay) PMID:37787768
- mug15: mug15delta (deletion, cell growth assay) PMID:37787768
- SPOM_SPAC3F10.12C (transcription factor): SPAC3F10.12cdelta (deletion, cell growth assay) PMID:37787768
- SPOM_SPAC8E11.05C: laa2delta (deletion, cell growth assay) PMID:37787768
- git1: git1delta (deletion, cell growth assay) PMID:37787768
- aim21: aim21delta (deletion, cell growth assay) PMID:37787768
- rbk1: rbk1delta (deletion, cell growth assay) PMID:37787768
- SPOM_SPAC4G8.08: mrs4delta (deletion, cell growth assay) PMID:37787768
- SPOM_SPAC3H8.08C (transcription factor): SPAC3H8.08cdelta (deletion, cell growth assay) PMID:37787768
- elp4: elp4delta (deletion, cell growth assay) PMID:37787768
- his1: his1delta (deletion, cell growth assay) PMID:37787768
- rad16 (DNA repair endonuclease XPF): rad16delta (deletion, cell growth assay) PMID:37787768
- srp1: srp1delta (deletion, cell growth assay) PMID:37787768
- mug24: mug24delta (deletion, cell growth assay) PMID:37787768
- dep1: dep1delta (deletion, cell growth assay) PMID:37787768
- SPOM_SPAC18G6.13: eas1delta (deletion, cell growth assay) PMID:37787768
- raf1: raf1delta (deletion, cell growth assay) PMID:37787768
- SPOM_SPBC1198.03C: SPBC1198.03cdelta (deletion, cell growth assay) PMID:37787768
- ogm1: ogm1delta (deletion, cell growth assay) PMID:37787768
- ste20: ste20delta (deletion, cell growth assay) PMID:37787768
- ysp2: ysp2delta (deletion, cell growth assay) PMID:37787768
- atp3: atp3delta (deletion, cell growth assay) PMID:37787768
- siw14: siw14delta (deletion, cell growth assay) PMID:37787768
- dnf2: dnf2delta (deletion, cell growth assay) PMID:37787768
- cfh1: cfh1delta (deletion, cell growth assay) PMID:37787768
- pom1: pom1delta (deletion, cell growth assay) PMID:37787768
- zrg17: zrg17delta (deletion, cell growth assay) PMID:37787768
- ppk26: pan302delta (deletion, cell growth assay) PMID:37787768
- pep3: pep3delta (deletion, cell growth assay) PMID:37787768
- mei3: mei3delta (deletion, cell growth assay) PMID:37787768
- psy2: psy2delta (deletion, cell growth assay) PMID:37787768
- ric1: ric1delta (deletion, cell growth assay) PMID:37787768
- nup131: nup131delta (deletion, cell growth assay) PMID:37787768
- SPOM_SPCC18.17C (proteasome non-ATPase regulatory subunit): hsm3delta (deletion, cell growth assay) PMID:37787768
- cmc2: cmc1delta (deletion, cell growth assay) PMID:37787768
- swd3: swd3delta (deletion, cell growth assay) PMID:37787768
- ubc12 (NEDD8-conjugating enzyme Ubc12): ubc12delta (deletion, cell growth assay) PMID:37787768
- arp5: arp5delta (deletion, cell growth assay) PMID:37787768
- rad17: rad17delta (deletion, cell growth assay) PMID:37787768
- dis32: dis32delta (deletion, cell growth assay) PMID:37787768
- rsv2: rsv2delta (deletion, cell growth assay) PMID:37787768
- wbp4: wbp4delta (deletion, cell growth assay) PMID:37787768
- cpc2: cpc2-W43* (partial_amino_acid_deletion, Null, cell growth assay) PMID:23671279; cpc2delta (deletion, cell growth assay) PMID:23671279
- dph4: dph4delta (deletion, cell growth assay) PMID:37787768
- wsp1: wsp1delta (deletion, cell growth assay) PMID:37787768
- SPOM_SPAC30D11.14C: SPAC30D11.14cdelta (deletion, cell growth assay) PMID:37787768
- cyb502: cyb502delta (deletion, cell growth assay) PMID:37787768
- anc1: anc1delta (deletion, cell growth assay) PMID:37787768
- snf5: snf5delta (deletion, cell growth assay) PMID:37787768
- adn3: adn3delta (deletion, cell growth assay) PMID:37787768
- erg28: erg28delta (deletion, cell growth assay) PMID:37787768
- SPOM_SPAC27E2.03C: ola1delta (deletion, cell growth assay) PMID:37787768
- tor1 (TORC2 serine/threonine protein kinase Tor1): tor1delta (deletion, cell growth assay) PMID:34984977; tor1delta (deletion, cell growth assay) PMID:37787768
- css1: css1delta (deletion, cell growth assay) PMID:37787768
- hsr1: hsr1delta (deletion, cell growth assay) PMID:37787768
- spc2: spc2delta (deletion, cell growth assay) PMID:37787768
- SPOM_SPAC56E4.03: SPAC56E4.03delta (deletion, cell growth assay) PMID:37787768
- bot1 (mitochondrial ribosomal protein subunit S45): bot1delta (deletion, cell growth assay) PMID:37787768
- hpt1: hpt1delta (deletion, cell growth assay) PMID:37787768
- SPOM_SPAC1039.04: SPAC1039.04delta (deletion, cell growth assay) PMID:37787768
- mug65: spo73delta (deletion, cell growth assay) PMID:37787768
- acl2: acl2delta (deletion, cell growth assay) PMID:37787768
- SPOM_SPAC3F10.16C: SPAC3F10.16cdelta (deletion, cell growth assay) PMID:37787768
- did4: did4delta (deletion, cell growth assay) PMID:37787768
- ent3: ent3delta (deletion, cell growth assay) PMID:37787768
- mmb1: mmb1delta (deletion, cell growth assay) PMID:37787768
- mmp2: mmp2delta (deletion, cell growth assay) PMID:37787768
- mpg2: mpg2delta (deletion, cell growth assay) PMID:37787768
- csc3: csc3delta (deletion, cell growth assay) PMID:37787768
- upf1: upf1delta (deletion, cell growth assay) PMID:37787768
- thi1: thi1delta (deletion, cell growth assay) PMID:37787768
- sif3: sif3delta (deletion, cell growth assay) PMID:37787768
- pmr1: pmr1delta (deletion, cell growth assay) PMID:37787768
- scd2: scd2delta (deletion, cell growth assay) PMID:37787768
- cbp1: cbp1delta (deletion, cell growth assay) PMID:37787768
- rpl2001: rpl2001delta (deletion, cell growth assay) PMID:37787768
- pro2: pro2delta (deletion, cell growth assay) PMID:37787768
- csc4: csc4delta (deletion, cell growth assay) PMID:37787768
- SPOM_SPBC18E5.08: SPBC18E5.08delta (deletion, cell growth assay) PMID:37787768
- moe1: moe1delta (deletion, cell growth assay) PMID:37787768
- his5: his5delta (deletion, cell growth assay) PMID:37787768
- fkh2 (DNA-binding forkhead transcription factor Fkh2): fkh2delta (deletion, cell growth assay) PMID:37787768
- trm734 (protein Trm734): trm734delta (deletion, cell growth assay) PMID:37787768
- sck2: sck2delta (deletion, cell growth assay) PMID:34984977
- rhn1: rhn1delta (deletion, cell growth assay) PMID:37787768
- iec5: iec5delta (deletion, cell growth assay) PMID:37787768
- rsv1: rsv1delta (deletion, cell growth assay) PMID:37787768
- hap2: hap2delta (deletion, cell growth assay) PMID:37787768
- ura5: ura5delta (deletion, cell growth assay) PMID:37787768
- mim1: mim1delta (deletion, cell growth assay) PMID:37787768
- nrk1: nrk1delta (deletion, cell growth assay) PMID:37787768
- atf1 (Atf-CREB family transcription factor Atf1): atf1delta (deletion, cell growth assay) PMID:37787768
- rad52: rad52delta (deletion, cell growth assay) PMID:37787768
- sul1: sul1delta (deletion, cell growth assay) PMID:37787768
- rsa1: rsa1delta (deletion, cell growth assay) PMID:37787768
- ctp1: ctp1delta (deletion, cell growth assay) PMID:37787768
- myp2: myp2delta (deletion, cell growth assay) PMID:37787768
- SPOM_SPAC1B3.20: SPAC1B3.20delta (deletion, cell growth assay) PMID:37787768
- lsm1: lsm1delta (deletion, cell growth assay) PMID:37787768
- pxl1: pxl1delta (deletion, cell growth assay) PMID:37787768
- adh1: adh1delta (deletion, cell growth assay) PMID:34984977
- mcs4: mcs4delta (deletion, cell growth assay) PMID:37787768
- spp27: spp27delta (deletion, cell growth assay) PMID:37787768
- SPOM_SPAC1782.02C: SPAC1782.02cdelta (deletion, cell growth assay) PMID:37787768
- agn1: agn1delta (deletion, cell growth assay) PMID:37787768
- izh2: izh2delta (deletion, cell growth assay) PMID:37787768
- rec11: rec11delta (deletion, cell growth assay) PMID:37787768
- lip2: lip2delta (deletion, cell growth assay) PMID:37787768
- ntu1: ntu1delta (deletion, cell growth assay) PMID:37787768
- SPOM_SPBC2A9.14: SPBC2A9.14delta (deletion, cell growth assay) PMID:37787768
- cld1: SPAC6G10.03cdelta (deletion, cell growth assay) PMID:37787768
- php3: php3delta (deletion, cell growth assay) PMID:37787768
- SPOM_SPCC663.18: SPCC663.18delta (deletion, cell growth assay) PMID:37787768
- nif1: nif1delta (deletion, cell growth assay) PMID:37787768
- SPOM_SPCC417.16: SPCC417.16delta (deletion, cell growth assay) PMID:37787768
- mms1: mms1delta (deletion, cell growth assay) PMID:37787768
- pre9: pre9delta (deletion, cell growth assay) PMID:37787768
- rad31: rad31delta (deletion, cell growth assay) PMID:37787768
- aim22: aim22delta (deletion, cell growth assay) PMID:37787768
- ssr4: ssr4delta (deletion, cell growth assay) PMID:37787768
- pph3: pph3delta (deletion, cell growth assay) PMID:37787768
- phx1: phx1delta (deletion, cell growth assay) PMID:37787768
